GOBP_REGULATION_OF_CYTOKINE_ACTIVITY
Homo sapiens, MSigDB 2026.2.Hs, GO biological process

regulation of cytokine activity

Exact source: GO:0060300

Members (7):
- CCRL2 (C-C motif chemokine receptor like 2)
- GREM2 (gremlin 2, DAN family BMP antagonist)
- IL10 (interleukin 10)
- IL11 (interleukin 11)
- IL11RA (interleukin 11 receptor subunit alpha)
- IL6ST (interleukin 6 cytokine family signal transducer)
- RARRES2 (retinoic acid receptor responder 2)
